Abnormal palmar crease morphology
Homo sapiens, Human Phenotype Ontology gene annotations

An abnormality of the creases of the skin of palm of hand.

Identifier: HP:0010490
Synonyms: Abnormality of the palm lines; Abnormality of the palmar creases
Parent terms: is a Abnormal palmar dermatoglyphics
Child terms with annotated genes: Single transverse palmar crease (239); Multiple palmar creases (1); Deep palmar crease (34); Aplasia/Hypoplasia of the palmar creases (19); Sydney crease (1)

Genes with this phenotype in their diseases (3):
- ADAMTSL1 (ADAMTS like 1): Microcephaly-facial dysmorphism-ocular anomalies-multiple congenital anomalies syndrome (ORPHA:521445, frequent)
- WDR37 (WD repeat domain 37): neurooculocardiogenitourinary syndrome (OMIM:618652, 5/5)
- ZMYM2 (zinc finger MYM-type containing 2): neurodevelopmental-craniofacial syndrome with variable renal and cardiac abnormalities (OMIM:619522, 2/19)

Further genes annotated to more specific terms (285):
STAG1, EHMT1, LTBP4, ITCH, IFT43, MUSK, VAC14, TOE1, UBR1, SMAD2, TCF12, FGD1, LIFR, AIP, TRIO, MED12, PIGS, NGLY1, CPLX1, TBX5, UBR7, TBCK, DPH1, SMARCA2, PEX16,
TUBA1A, RAPSN, LTBP1, MTX2, TRIM37, FBXO11, POLR1A, GON4L, H4C9, RFC4, JARID2, SPOUT1, GRIN1, PNPLA6, TRPS1, DPH2, DSE, BRAF, MSL3, HRAS, TGDS, RBM10, TFAP2A, SEPSECS, KDM4B,
TELO2, ATR, SMC5, EBF3, PEX6, DPYD, TSEN34, RNU4-2, TPM2, KCNN3, FEM1B, CLCN7, GLYCTK, GJA8, ESCO2, HCCS, RERE, SLC25A12, KMT2D, YY1, CCNQ, TCF4, CSGALNACT1, BRD4, BICD2,
SPECC1L, PUF60, NOG, OTUD5, NEXMIF, CD96, H3-3A, VPS13B, FLNA, NECTIN1, SMARCAD1, ASXL3, PEX11B, DOCK6, NIPBL, PIEZO2, GDF5, PPP2CA, CILK1, PEX3, RNU5B-1, WAC, SET, FGFR3, IFT122,
PEX10, FILIP1, CDK10, RAD21, IFT57, SPRTN, UBE3B, ATP6V0A2, MED25, ASXL2, MAP3K7, BMPR1B, FAM177A1, REL, FGFRL1, TASP1, NAA20, LONP1, UFC1, PEX12, BRF1, ROR2, NSD1, HNRNPK, KAT6B,
PPP2R3C, FOXP1, TOP2B, GDF6, CHST3, TSEN54, SMS, PLOD3, TWIST1, GLDN, PEX1, TBL1XR1, LETM1, TNNT3, FGFR2, MYH3, SLC25A24, MAP2K2, RIN2, ALDH6A1, CEP57, NALCN, MEGF8, TM2D3, TSEN15,
PEX26, CDC42BPB, BHLHA9, ANKRD11, RAB11B, ARID2, SMOC1, THOC2, NSD2, ZNF462, GNB2, COG1, CCT3, B4GALT7, PDHA1, DDX11, TAF4, PPP3CA, SLC39A13, DLK1, ATP6V1A, CREBBP, HDAC4, G6PC3, PLAA,
CTCF, NUP188, VPS51, WHCR, DMRT2, AFF3, SLC18A3, KDM6A, PEX14, RPS6KA3, ARL3, RPS23, AHDC1, DOK7, TAF6, GTF3C3, MEF2C, PEX2, DIS3L2, NUP107, APC, KRAS, GJA5, NBAS, CDK19,
TSEN2, COX14, MAU2, EXTL3, FBXO28, CRNKL1, MEG3, MTOR, HYAL2, CEP55, B3GLCT, GLE1, PEX5, COX7B, STXBP1, NSDHL, DPAGT1, MTFMT, WDR83OS, VPS33A, SMC3, PEX19, PACS1, FIG4, TBX4,
ADNP, PGM2L1, ZFX, NDUFB11, KATNB1, SMPD4, BMP4, DEPDC5, TMEM147, LMX1B, KCNH1, ASXL1, RNU4ATAC, GPR101, NXN, AUTS2, IGF1, XPO1, ATP6V1B2, DLX4, TRIM8, CCBE1, CSNK2A1, EP300, EXT1,
PKDCC, CHST14, CTBP1, PRR12, PTPRF, TNNI2, BCL11A, MAP2K1, ARID1B, NUP88, MAGEL2, SHOC2, ZNF292, RIPK4, HDAC8, PEX13, KIF21A, KCNK9, XYLT1, MYOD1, DHX30, KDM6B, SPTBN1, SPRED2, PIGA,
FGF9, SMC1A, MCTP2, RTL1, PEPD, SETBP1, CKAP2L, MAP1B, POLRMT, RPL10
